Phenotype: resistance to chemicals: increased (sodium dodecyl sulfate)
Species: Candida albicans SC5314
Database: Candida Genome Database phenotype annotations
Parent terms: is a resistance to chemicals: increased

Genes whose perturbation gives this phenotype (7):
- ABG1 (Abg1p): repressible, heterozygous diploid, classical genetics PMID:15947201
- CWT1 (Cwt1p): null, homozygous diploid, classical genetics PMID:13129622
- DDR48 (DNA damage-responsive protein 48): null, homozygous diploid, classical genetics, at 37 deg PMID:22523369
- OCT1: null, homozygous diploid, classical genetics PMID:38921377
- PGA1 (Pga1p): null, homozygous diploid, classical genetics PMID:20406396
- PIR32 (Pir32p): null, homozygous diploid, classical genetics PMID:22391823
- SCH9 (serine/threonine protein kinase): null, homozygous diploid, classical genetics PMID:21335533
